Organism: Mus musculus
Source: Enrichr library TargetScan microRNA 2017
Set type: predicted targets of a microRNA
Resource: http://www.targetscan.org/

Genes (514):
Aak1, Abcb9, Abcd2, Acap3, Acp3, Acsl3, Acvr1b, Acvr2b, Acvrl1, Adamts4, Adamtsl3, Adcy1, Adcy3, Adcy6, Adcyap1, Adipor1, Adora2a, ADSS, Agap1, Agap2, Agap3, Agpat1, Aif1l, Aifm2, Akt2,
Alx4, Ammecr1l, Ankrd13b, Anxa6, Apbb2, Apln, Arb2a, Arfip2, Arhgap26, Arid4a, Arid5b, Arih2, Arl15, Arl3, Arx, Asb10, Asic1, Atg2a, Atg2b, Atp1a2, Atp5if1, Atp6v0a1, Atxn7, Bbx, Bckdk,
Bcl2l15, Bdh1, Bean1, Blcap, Bnc2, Bnip1, Boll, Brip1, C11ORF95, C11ORF96, C12ORF49, C15ORF41, C16ORF71, C16ORF74, C19ORF12, C1ORF21, C1ORF226, C20ORF194, C21ORF91, C3ORF18, C5ORF22, C6ORF62, C9ORF47, Cab39l, Cacna1i,
Calml4, Camk1d, Camta2, Carm1, Casc3, Cbfa2t3, CCDC140, Ccn4, Cdc42bpb, Cdh1, Cdh22, Cdhr1, Cdhr3, Cdk2, Cdkal1, Cdyl2, Ceacam1, Cebpa, Cenatac, Cep164, Cfi, Chd4, Chst3, Cirbp, Cited4,
Clcn6, Clk3, Clmn, CLTCL1, Cmtm4, Cndp1, Col17a1, Cops7b, Crispld2, Crtap, Ctdsp1, Cxcl9, Cyth4, D130043K22Rik, Daam2, Dbndd2, DCD, Dctn6, Ddit4, Ddx21, Dele1, Derl1, Dexi, Dgat2, Dgke,
Dhcr24, Cit, Dip2a, Dlgap3, Dlx2, Dnaja3, Dnajb5, Dnajc17, Dnttip1, Dpf1, Dstyk, Rho, Eaf1, Ecel1, Edn2, Eef2, Eeig1, Egfr, Elavl3, Enc1, Entpd2, Epb41, Epb41l1, Epop, Eps8l1,
Erbb2, Erg, Esrp2, Etv6, Eya3, F2rl1, Fam219a, Fbrsl1, Fbxl20, Fez2, Fignl2, Foxd1, Foxj1, Foxj2, Foxn4, Foxp1, Foxp4, Frat1, Frmd5, Fxyd6, Fzd3, Fzd7, G3bp1, Galnt10, Galnt16,
Galnt9, Gdnf, Gfpt2, Gipc3, Gjb3, Gjb5, Glis2, Golph3l, Got2, Gpr137, Gpr3, Gpr45, Gpsm3, Grhl3, Grid2ip, Grik5, Grina, Grm7, H6pd, Has3, Hcar1, Hcn2, Hdhd5, Hexim1, Hgs,
Hic1, Higd1b, Hipk2, Hlx, Hmg20a, Hoxc8, Hs6st3, Htra3, Ier5, Ino80, Iqsec3, Irx6, Itga1, Jade1, Jakmip3, Jcad, Jdp2, Kazn, Kcnab3, Kcnj12, Kcnj14, Kcnn3, Kctd13, Kctd2, Kctd4,
Kdm2a, Kdr, Kif19a, Kif21b, Klrg1, Kmt2c, Kmt2d, Lancl1, Lbh, Ldah, Lef1, Lipe, Lmbr1l, Lmo4, Lratd1, Lratd2, Lrp2, Lrrc17, Lrrc20, Lysmd2, M1ap, Mafg, Map3k13, Map4k4, Map6,
Mapk3, Mapkbp1, Marchf3, Marchf9, Mboat2, MCCD1, Med13l, Med29, Mesd, Mfap5, Mgat4a, Mical3, Mitf, Mlf2, Mllt1, Mrap2, Mreg, Mrpl10, Psap, Mthfr, Mtss2, Mxi1, Mylk, Myo1h, Naa15,
Nab2, Nacc1, Nacc2, Naif1, Nalf2, Nckap1, Ncs1, Ndst1, Nedd4l, Nf1, Nfasc, Ngfr, Nhlh1, Nkx3-1, Nmt1, Nod2, Nog, Nol9, Nptx1, Nr5a1, Nrxn2, Nufip2, Nxph4, Ocrl, Orc4,
Osbpl9, Osr1, Osr2, Otud3, Oxsr1, P4hb, Padi1, Pakap, Pax2, Pbx1, Pcyt2, Pde10a, Pde11a, Pde1c, Pde4d, Pdzd7, Pecam1, Per3, Phka1, Phldb1, Phldb2, Pias4, Pik3ca, Pik3cd, Pip4k2b,
Pitpnm2, Pak1, Pla2g5, Plekhg7-ps1, Plekhm1, Plxnd1, Pnma8b, Pnmt, Pnpla2, Pole3, Polr1h, Ppip5k2, Ppm1a, Ppp1r11, Ppp6c, Prcd, Prdm12, Prdm6, Prdx5, Prex1, Prkcsh, Pkd2, Rax, Prr13, Prss36,
Ptdss2, Pgf, Ptgis, Ptpdc1, Ptpn11, Ptpn14, Ptpn3, Rab14, Rab2a, Rab8b, Rap1gap2, Rara, Rasgef1b, Rasl10b, Rbfox3, Rbm42, Rell2, Rftn1, Rgma, Rgs6, Rgs7bp, Rhoq, Riok3, Rnf169, Rnf40,
Rps6kb2, Rptor, Rrp1b, Rspo1, Samd12, Samd4, Samd4b, Sarm1, Sbds, Sbk1, Scamp1, Scn9a, Scrt1, Sdc4, Sdr9c7, Sec14l1, Sec14l5, Selenoi, Senp5, Sertm1, Setd5, Setd7, Sez6, Sfmbt2, Sfn,
Sh2b3, Sh3pxd2a, Sh3pxd2b, Shank3, She, Sik3, Slc22a3, Slc24a2, Slc24a3, Slc24a4, Slc25a35, Slc26a2, Slc48a1, Slc4a4, Slco2b1, Slitrk3, Slpi, Smad7, Smco4, Smpd3, Snrnp40, Snx11, Snx24, Sort1, Sox10,
Sox6, Sox8, Sox9, Spata33, Spatc1, Spock2, Spry4, Sptlc2, Srcin1, Sstr2, Ssx2ip, St3gal6, Stat6, Stimate, Stk36, Stx3, Stx6, Stx7, Stxbp1, Sufu, Supt7l, Suv39h2, Syn2, Tbc1d22b, Tbc1d24,
Tbx5, Tcf4, Tead1, Tex22, Tfap2b, Tfdp2, Them6, Thsd4, Tiam1, Tlcd3b, Tll2, Tmcc1, Tmem154, Tmem192, Tmem201, Tmem240, Tmem259, Tnfsf13, Tnfsfm13, Traf3, Trim47, Tsn, Ube2h, Ube2j1, Ube2ql1,
Ube2r2, Ubn1, Unc5a, Usp25, Vamp4, Vax1, Vcpip1, Vdr, Vegfb, Vps13d, Vps37b, Vps37c, Vps37d, Vps4b, Vps53, Vsig1, Vsig8, Vstm2l, Wdr87, Wdr91, Wnt2b, Wnt4, Xpo7, Yif1b, Zbtb24,
Zbtb33, Zbtb39, Zbtb49, Zbtb7a, Zc3h12a, Zc3h12b, Zcchc7, Zdhhc21, Zfp365, Zfp36l1, Zfp704, Zfyve27, ZNF469, ZNF780B

Set: mmu-miR-1965
